Relations of Homo sapiens MAPK8IP3 in curated interaction databases, through Pathway Commons

MAPK8IP3 interacts with ACTR10 (IntAct/BioGRID) [PMID 28514442, 33961781]; AKR1C2 (BioGRID) [PMID 33961781]; ALK (IntAct/BioGRID) [PMID 14968112]; ARL4D (IntAct/BioGRID/HPRD) [PMID 16169070]; BCL6 (IntAct/BioGRID) [PMID 16147992]; BTG3 (IntAct) [PMID 35914814]; CASP3 (HPRD) [PMID 10629060]; CEP63 (IntAct) [PMID 35709258]; DCTN1 (BioGRID) [PMID 33961781]; DCTN2 (BioGRID) [PMID 33961781]; DCTN3 (BioGRID) [PMID 33961781]; DCTN4 (IntAct/BioGRID) [PMID 28514442, 33961781]; DCTN6 (IntAct/BioGRID) [PMID 28514442, 33961781]; EP300 (BioGRID) [PMID 30110629]; FGF14 (BioGRID) [PMID 33961781]; FXR1 (IntAct/BioGRID) [PMID 21653829]; HNF4A (BIND) [PMID 14988562]; HNRNPL (BioGRID) [PMID 28611215]; KAT2A (BioGRID) [PMID 20946988]; KIF1A (BioGRID) [PMID 26344197]; KLC1 (IntAct/BioGRID/HPRD) [PMID 11106729, 32296183]; KLC2 (BioGRID/HPRD) [PMID 11106729]; LDLRAP1 (IntAct/BioGRID) [PMID 27107012, 32296183]; MAP2K1 (BioGRID/HPRD) [PMID 10523642, 11044439]; MAP2K3 (BioGRID) [PMID 20173330].
MAPK8IP3 interacts with MAP2K4 (BioGRID/HPRD) [PMID 10523642, 12189133]; MAP2K7 (BioGRID/HPRD) [PMID 10629060, 12189133, 32427938]; MAP3K1 (BioGRID) [PMID 10523642]; MAP3K11 (BioGRID/HPRD) [PMID 10629060]; MAP3K5 (BioGRID/HPRD) [PMID 12189133, 15258908]; MAPK10 (BioGRID/HPRD) [PMID 10523642, 10629060, 12189133]; MAPK8 (BioGRID/HPRD) [PMID 10523642, 10629060, 16141199]; MAPK8IP1 (IntAct/BioGRID/HPRD) [PMID 10629060, 28514442, 33961781]; MAPK8IP2 (IntAct/BioGRID/HPRD) [PMID 10629060, 28514442, 33961781]; MAPK9 (BioGRID/HPRD) [PMID 10523642, 10629060, 11024282, 32427938]; NPM1 (IntAct) [PMID 14968112]; NRIP1 (IntAct) [PMID 35914814]; NTRK1 (BioGRID) [PMID 25921289]; PRKN (BioGRID) [PMID 35256949]; PTK2 (BioGRID/HPRD) [PMID 12226752, 16141199]; RAB10 (IntAct) [PMID 32017888]; RAB8A (IntAct) [PMID 32017888]; RAD51 (IntAct/BioGRID) [PMID 25640309]; RAD51D (IntAct/BioGRID) [PMID 32296183]; RAF1 (BioGRID/HPRD) [PMID 10523642, 11044439]; RCCD1 (IntAct/BioGRID) [PMID 28514442, 33961781]; RIC8A (IntAct/BioGRID/HPRD) [PMID 16169070]; SH3RF3 (BioGRID) [PMID 32427938]; SHTN1 (BioGRID) [PMID 33961781]; SMCO1 (IntAct/BioGRID) [PMID 28514442, 33961781].
MAPK8IP3 interacts with SPAG9 (IntAct/BioGRID) [PMID 28514442, 33961781]; SRC (BioGRID) [PMID 12226752]; SULT4A1 (IntAct/BioGRID) [PMID 32296183, 33961781]; TESMIN (BioGRID) [PMID 33961781]; TLR2 (HPRD) [PMID 12941697]; TLR4 (HPRD) [PMID 12941697]; TLR9 (HPRD) [PMID 12941697]; TMEM192 (BioGRID) [PMID 33961781]; TNKS (IntAct/BioGRID) [PMID 28514442, 33961781]; TNKS2 (IntAct/BioGRID) [PMID 28514442, 33961781]; TOP3B (BioGRID) [PMID 35748872]; TP53 (BioGRID) [PMID 31152661]; WDR54 (IntAct/BioGRID) [PMID 28514442, 33961781]; ZNF575 (IntAct/BioGRID) [PMID 32296183].